presynaptic endocytic zone membrane
Mus musculus, Gene Ontology annotations

The region of the presynaptic membrane that is part of the presynaptic endocytic zone - where synaptic vesicles are endocytosed and recycled following release.

Identifier: GO:0098835
Parent terms: is a synaptic membrane; part of presynaptic membrane; part of presynaptic endocytic zone
Child terms with annotated genes: extrinsic component of presynaptic endocytic zone membrane (7)
Aspect: cellular component
Evidence codes: IDA direct assay; IEA electronic annotation; ISO sequence orthology

Genes annotated directly (6):
- Pip5k1c (phosphatidylinositol-4-phosphate 5-kinase, type 1 gamma): is active in, ISO
- Cltb (clathrin light chain B): is active in, ISO; IEA
- Clta (clathrin light chain A): is active in, ISO
- Dnm1l (dynamin 1-like): is active in, ISO; IEA
- Cltc (clathrin heavy chain): is active in, IDA (part of photoreceptor ribbon synapse) PMID:23785143
- Dnm1 (dynamin 1): is active in, IDA (part of photoreceptor ribbon synapse) PMID:23785143; ISO | located in, IEA

Further genes annotated to more specific terms (7):
Ap2b1, Ap2m1, Ap2s1, Ctbp1, Dnajc6, Picalm, Snap91
